microRNA set: UUCUUGU
Species: Homo sapiens
Database: miEAA, miRBase Seed family mature

microRNAs (1):
- hsa-miR-578
